toll-like receptor 4 signaling pathway
Homo sapiens, Harmonizome dataset GO Biological Process Annotations 2015

Any series of molecular signals generated as a consequence of binding to toll-like receptor 4. (Gene Ontology, GO_0034142)

Link: http://amigo.geneontology.org/amigo/term/GO:0034142
Set type: biological process

Genes (96):
- MAP2K7 (mitogen-activated protein kinase kinase 7)
- MAP2K1 (mitogen-activated protein kinase kinase 1)
- IRF7 (interferon regulatory factor 7)
- DUSP7 (dual specificity phosphatase 7)
- MAPK10 (mitogen-activated protein kinase 10)
- MAPK14 (mitogen-activated protein kinase 14)
- ATF1 (activating transcription factor 1)
- RPS6KA3 (ribosomal protein S6 kinase A3)
- UBA52 (ubiquitin A-52 residue ribosomal protein fusion product 1)
- MAP2K3 (mitogen-activated protein kinase kinase 3)
- MAP2K4 (mitogen-activated protein kinase kinase 4)
- MYD88 (MYD88 innate immune signal transduction adaptor)
- TAB1 (TGF-beta activated kinase 1 (MAP3K7) binding protein 1)
- TAB3 (TGF-beta activated kinase 1 (MAP3K7) binding protein 3)
- MAPKAPK3 (MAPK activated protein kinase 3)
- RPS6KA2 (ribosomal protein S6 kinase A2)
- IRAK1 (interleukin 1 receptor associated kinase 1)
- NOD2 (nucleotide binding oligomerization domain containing 2)
- MAPK7 (mitogen-activated protein kinase 7)
- IKBKG (inhibitor of nuclear factor kappa B kinase regulatory subunit gamma)
- TICAM1 (TIR domain containing adaptor molecule 1)
- MAPK9 (mitogen-activated protein kinase 9)
- TBK1 (TANK binding kinase 1)
- TAB2 (TGF-beta activated kinase 1 (MAP3K7) binding protein 2)
- SARM1 (sterile alpha and TIR motif containing 1)
- TLR2 (toll like receptor 2)
- TRAF3 (TNF receptor associated factor 3)
- UBE2N (ubiquitin conjugating enzyme E2 N)
- MAP2K2 (mitogen-activated protein kinase kinase 2)
- TANK (TRAF family member associated NFKB activator)
- CREB1 (cAMP responsive element binding protein 1)
- PPP2R5D (protein phosphatase 2 regulatory subunit B'delta)
- MAP3K1 (mitogen-activated protein kinase kinase kinase 1)
- UBB (ubiquitin B)
- PRKCE (protein kinase C epsilon)
- NFKBIB (NFKB inhibitor beta)
- TLR6 (toll like receptor 6)
- NFKB2 (nuclear factor kappa B subunit 2)
- ATF2 (activating transcription factor 2)
- RIPK2 (receptor interacting serine/threonine kinase 2)
- ELK1 (ETS transcription factor ELK1)
- MEF2C (myocyte enhancer factor 2C)
- IKBKE (inhibitor of nuclear factor kappa B kinase subunit epsilon)
- FADD (Fas associated via death domain)
- NFKB1 (nuclear factor kappa B subunit 1)
- IRAK4 (interleukin 1 receptor associated kinase 4)
- MAPKAPK2 (MAPK activated protein kinase 2)
- BTK (Bruton tyrosine kinase)
- RPS27A (ribosomal protein S27a)
- TLR4 (toll like receptor 4)
- ITGAM (integrin subunit alpha M)
- MAPK8 (mitogen-activated protein kinase 8)
- LY96 (lymphocyte antigen 96)
- FOS (Fos proto-oncogene, AP-1 transcription factor subunit)
- RIPK3 (receptor interacting serine/threonine kinase 3)
- CD14 (CD14 molecule)
- TNIP3 (TNFAIP3 interacting protein 3)
- S100A14 (S100 calcium binding protein A14)
- CDK1 (cyclin dependent kinase 1)
- PELI2 (pellino E3 ubiquitin protein ligase family member 2)
- LBP (lipopolysaccharide binding protein)
- TRAF6 (TNF receptor associated factor 6)
- BIRC2 (baculoviral IAP repeat containing 2)
- RPS6KA5 (ribosomal protein S6 kinase A5)
- IKBKB (inhibitor of nuclear factor kappa B kinase subunit beta)
- UBE2D2 (ubiquitin conjugating enzyme E2 D2)
- TIRAP (TIR domain containing adaptor protein)
- UBE2D1 (ubiquitin conjugating enzyme E2 D1)
- DUSP6 (dual specificity phosphatase 6)
- IRAK2 (interleukin 1 receptor associated kinase 2)
- NOD1 (nucleotide binding oligomerization domain containing 1)
- CASP8 (caspase 8)
- DUSP3 (dual specificity phosphatase 3)
- CD36 (CD36 molecule (CD36 blood group))
- MAPK1 (mitogen-activated protein kinase 1)
- TLR3 (toll like receptor 3)
- ITGB2 (integrin subunit beta 2)
- PELI1 (pellino E3 ubiquitin protein ligase 1)
- MAPK11 (mitogen-activated protein kinase 11)
- MEF2A (myocyte enhancer factor 2A)
- CHUK (component of inhibitor of nuclear factor kappa B kinase complex)
- RIPK1 (receptor interacting serine/threonine kinase 1)
- DUSP4 (dual specificity phosphatase 4)
- MAP2K6 (mitogen-activated protein kinase kinase 6)
- MAPK3 (mitogen-activated protein kinase 3)
- IRF3 (interferon regulatory factor 3)
- PIK3AP1 (phosphoinositide-3-kinase adaptor protein 1)
- RPS6KA1 (ribosomal protein S6 kinase A1)
- JUN (Jun proto-oncogene, AP-1 transcription factor subunit)
- MAP3K7 (mitogen-activated protein kinase kinase kinase 7)
- UBC (ubiquitin C)
- BIRC3 (baculoviral IAP repeat containing 3)
- RELA (RELA proto-oncogene, NF-kB subunit)
- TRIL (TLR4 interactor with leucine rich repeats)
- NFKBIA (NFKB inhibitor alpha)
- UBE2D3 (ubiquitin conjugating enzyme E2 D3)
